Organism: Homo sapiens
Source: DISEASES (Jensen lab), knowledge channel; confidence from 1 to 5

Genes annotated directly (2):
- ABCC2 (ATP binding cassette subfamily C member 2): confidence 5, MedlinePlus
- UGT1A1 (UDP glucuronosyltransferase family 1 member A1): confidence 5, MedlinePlus

Term: ICD10:E807
